Set: PMC5342713-oncotarget-07-74931-s002.xlsx-A - ChIP-seq Data-Down In Expression And H3ac
Species: Homo sapiens
Database: Enrichr library Rummagene signatures
Study: PMC5342713
Set type: gene sets mined from supplementary tables of open-access papers
Resource: https://rummagene.com/

Labelled down (81):
- ABHD12B (abhydrolase domain containing 12B)
- ADAMTS9 (ADAM metallopeptidase with thrombospondin type 1 motif 9)
- ADI1 (acireductone dioxygenase 1)
- ALYREF (Aly/REF export factor)
- ARHGAP23 (Rho GTPase activating protein 23)
- ARID1A (AT-rich interaction domain 1A)
- BCL11B (BCL11 transcription factor B)
- BRPF3 (bromodomain and PHD finger containing 3)
- CAP2 (cyclase associated actin cytoskeleton regulatory protein 2)
- CDO1 (cysteine dioxygenase type 1)
- CNR1 (cannabinoid receptor 1)
- CYB5R2 (cytochrome b5 reductase 2)
- DAZAP1 (DAZ associated protein 1)
- DCTD (dCMP deaminase)
- DCTN5 (dynactin subunit 5)
- DHRS3 (dehydrogenase/reductase 3)
- DPPA4 (developmental pluripotency associated 4)
- EDN1 (endothelin 1)
- EFEMP1 (EGF-like fibulin extracellular matrix protein 1)
- EGFLAM (EGF like, fibronectin type III and laminin G domains)
- FAIM (Fas apoptotic inhibitory molecule)
- FGF13 (fibroblast growth factor 13)
- GMPR (guanosine monophosphate reductase)
- GTF3C6 (general transcription factor IIIC subunit 6)
- HCFC1 (host cell factor C1)
- IFNGR2 (interferon gamma receptor 2)
- IGF1 (insulin like growth factor 1)
- ITGB5 (integrin subunit beta 5)
- KCNIP4 (potassium voltage-gated channel interacting protein 4)
- KCTD15 (potassium channel tetramerization domain containing 15)
- KYNU (kynureninase)
- LANCL2 (LanC like glutathione S-transferase 2)
- LBH (LBH regulator of Wnt signaling pathway)
- LRRC41 (leucine rich repeat containing 41)
- MACROH2A2 (macroH2A.2 histone)
- MAPK13 (mitogen-activated protein kinase 13)
- MSC (musculin)
- MTA3 (metastasis associated 1 family member 3)
- NQO1 (NAD(P)H quinone dehydrogenase 1)
- NR2F6 (nuclear receptor subfamily 2 group F member 6)
- NSMAF (neutral sphingomyelinase activation associated factor)
- NUAK1 (NUAK family kinase 1)
- NUDT15 (nudix hydrolase 15)
- PDPN (podoplanin)
- PHLDA3 (pleckstrin homology like domain family A member 3)
- PITX1 (paired like homeodomain 1)
- RAB15 (RAB15, member RAS oncogene family)
- RAB34 (RAB34, member RAS oncogene family)
- RBM24 (RNA binding motif protein 24)
- RBPJ (recombination signal binding protein for immunoglobulin kappa J region)
- RBPMS2 (RNA binding protein, mRNA processing factor 2)
- RCC2 (regulator of chromosome condensation 2)
- RCN1 (reticulocalbin 1)
- SCGB3A2 (secretoglobin family 3A member 2)
- SCRN1 (secernin 1)
- SEPHS1 (selenophosphate synthetase 1)
- SERPINH1 (serpin family H member 1)
- SH2D4A (SH2 domain containing 4A)
- SLC39A1 (solute carrier family 39 member 1)
- SMAGP (small cell adhesion glycoprotein)
- SMCO4 (single-pass membrane protein with coiled-coil domains 4)
- SPRY4 (sprouty RTK signaling antagonist 4)
- TCEA1 (transcription elongation factor A1)
- TCL1B (TCL1 family AKT coactivator B)
- TEAD2 (TEA domain transcription factor 2)
- TMBIM4 (transmembrane BAX inhibitor motif containing 4)
- TMEM64 (transmembrane protein 64)
- TMTC1 (transmembrane O-mannosyltransferase targeting cadherins 1)
- TRIB3 (tribbles pseudokinase 3)
- TRIM2 (tripartite motif containing 2)
- TRIML2 (tripartite motif family like 2)
- TRMT5 (tRNA methyltransferase 5)
- TSHZ3 (teashirt zinc finger homeobox 3)
- U2AF2 (U2 small nuclear RNA auxiliary factor 2)
- UBE2Q2 (ubiquitin conjugating enzyme E2 Q2)
- WSB2 (WD repeat and SOCS box containing 2)
- YAP1 (Yes1 associated transcriptional regulator)
- ZC3HAV1 (zinc finger CCCH-type containing, antiviral 1)
- ZMYND11 (zinc finger MYND-type containing 11)
- ZNF532 (zinc finger protein 532)
- ZSCAN10 (zinc finger and SCAN domain containing 10)
